# cAMP-dependent protein kinase complex

Organism: Candida parapsilosis CDC317
Source: Gene Ontology annotations
Aspect: cellular component
Evidence codes: IEA electronic annotation

An enzyme complex, composed of regulatory and catalytic subunits, that catalyzes protein phosphorylation. Inactive forms of the enzyme have two regulatory chains and two catalytic chains; activation by cAMP produces two active catalytic monomers and a regulatory dimer.

Genes annotated directly (1):
- BCY1 (cAMP-dependent protein kinase regulatory subunit): part of, IEA

Identifier: GO:0005952
Synonyms: 3',5' cAMP-dependent protein kinase complex; 3',5'-cAMP-dependent protein kinase complex; adenosine 3',5'-cyclophosphate-dependent protein kinase complex; cyclic AMP-dependent protein kinase complex
Parent terms: is a intracellular protein-containing complex; is a serine/threonine protein kinase complex
